Organism: Saccharomyces cerevisiae S288C
Source: Saccharomyces Genome Database phenotype annotations (part 2 of 3)

Genes whose perturbation gives this phenotype, continued:
- PET309: null, homozygous diploid, competitive growth, high sensitivity, both relative fitness ratios below 0.88 PMID:12149442
- ARO7: null, systematic mutation set PMID:12482937; null, systematic mutation set PMID:21978764
- AVT7 (Avt7p): null, heterozygous diploid, systematic mutation set PMID:14718172
- BIM1: null, systematic mutation set PMID:21179023; null, systematic mutation set PMID:21978764
- NUP133: null, systematic mutation set PMID:12482937; null, classical genetics PMID:15725626
- RAD18: reduction of function, classical genetics PMID:194147; null, classical genetics, hypersensitive PMID:11953321; null, systematic mutation set PMID:12482937; 4 more
- APN1: null, classical genetics PMID:9506896; null, classical genetics PMID:10022867; null, systematic mutation set PMID:12482937; 3 more
- POP4: reduction of function, systematic mutation set PMID:21978764
- YSH1: reduction of function, systematic mutation set PMID:21978764
- ADE17 (bifunctional phosphoribosylaminoimidazolecarboxamide formyltransferase/IMP cyclohydrolase ADE17): null, systematic mutation set PMID:21978764
- TIM10: reduction of function, systematic mutation set PMID:21978764
- MMF1: reduction of function, systematic mutation set PMID:21978764
- SNF7: null, homozygous diploid, competitive growth, weak sensitivity, one relative fitness ratio below 0.92 PMID:12149442; null, systematic mutation set PMID:21978764
- RAD51: null, systematic mutation set PMID:12482937; null, classical genetics PMID:17765020; null, systematic mutation set PMID:21978764; 6 more
- MBP1: null, classical genetics PMID:9012827
- GID10: null, homozygous diploid, competitive growth, weak sensitivity, one relative fitness ratio below 0.92 PMID:12149442
- COF1: reduction of function, systematic mutation set PMID:21978764
- RAD23: null, heterozygous diploid, systematic mutation set PMID:14718172; null, systematic mutation set PMID:21179023
- CLB3: null, systematic mutation set PMID:21978764
- POL2: conditional, classical genetics, permissive temperature (30°C) PMID:12665575
- YBR144C: null, homozygous diploid, competitive growth PMID:16738548
- MCM5: reduction of function, systematic mutation set PMID:21978764
- SEN2: reduction of function, systematic mutation set PMID:21978764
- RTF1: null, systematic mutation set PMID:21978764
- NCL1: null, systematic mutation set PMID:21179023
- RAD52: null, classical genetics PMID:9303323; null, systematic mutation set PMID:12482937; null, classical genetics PMID:16143623; 11 more
- MRPL19: null, heterozygous diploid, systematic mutation set PMID:14718172
- MDM1: null, systematic mutation set PMID:21978764
- YLR140W: reduction of function, systematic mutation set PMID:21978764
- RHO3: conditional, systematic mutation set PMID:23390603
- YNL171C: null, systematic mutation set PMID:21978764
- ECO1: reduction of function, systematic mutation set PMID:21978764
- ERB1: reduction of function, systematic mutation set PMID:21978764
- PDE2: null, systematic mutation set PMID:21978764
- CLB5: null, systematic mutation set PMID:21179023; null, systematic mutation set PMID:21978764
- POT1: null, classical genetics PMID:20472512
- RFC2: conditional, classical genetics, permissive temperature (25°C) PMID:9671499; reduction of function, classical genetics PMID:11549622
- SAD1: reduction of function, systematic mutation set PMID:21978764
- SNF6: null, systematic mutation set PMID:15469827; null, classical genetics PMID:20190278
- EOS1: null, systematic mutation set PMID:21179023; null, systematic mutation set PMID:21978764
- HSV2: null, systematic mutation set PMID:21978764
- NPL4: null, systematic mutation set PMID:21179023
- HEM1: null, heterozygous diploid, systematic mutation set PMID:14718172
- FBP26: null, heterozygous diploid, systematic mutation set PMID:14718172
- SCH9: null, classical genetics PMID:23167605
- TAF5: null, heterozygous diploid, systematic mutation set PMID:14718172
- DFP4: null, systematic mutation set PMID:21978764
- DEF1: null, systematic mutation set PMID:12482937; null, classical genetics PMID:18069899; null, systematic mutation set PMID:21978764
- RDH54 (DNA-dependent ATPase RDH54): reduction of function, classical genetics PMID:16831867; reduction of function, homozygous diploid PMID:16831867
- MEC1: null, classical genetics PMID:8065923; reduction of function, classical genetics PMID:30130531; reduction of function, classical genetics, reduced temperature (23°C) PMID:33742106; 1 more
- MAC1: null, homozygous diploid, competitive growth, moderate sensitivity, one relative fitness ratio below 0.88 PMID:12149442; null, classical genetics, improved growth on MMS with 100 uM copper supplementation PMID:23959798
- OCA1: null, systematic mutation set PMID:21179023; null, systematic mutation set PMID:21978764
- GGA1: null, systematic mutation set PMID:21179023
- RSM18: null, homozygous diploid, competitive growth, moderate sensitivity, one relative fitness ratio below 0.88 PMID:12149442
- UBC7: null, homozygous diploid, competitive growth PMID:16738548; null, homozygous diploid, competitive growth, weak sensitivity, one relative fitness ratio below 0.92 PMID:12149442
- RPL42A: reduction of function, systematic mutation set PMID:21978764
- SNU114: conditional, systematic mutation set PMID:23390603
- BBC1: null, systematic mutation set PMID:21179023
- RPC25: reduction of function, systematic mutation set PMID:21978764
- SKI2: null, systematic mutation set PMID:21179023
- SPT20: null, classical genetics PMID:20190278
- YPF1: null, heterozygous diploid, systematic mutation set PMID:14718172
- YBR099C: null, systematic mutation set PMID:12482937; null, homozygous diploid, competitive growth, growth for 5 generations PMID:16121259; null, systematic mutation set PMID:21978764
- ELP4: null, classical genetics PMID:23167605
- SPF1 (ion-transporting P-type ATPase SPF1): null, systematic mutation set PMID:21179023
- ISW1: null, classical genetics PMID:20472512
- POL3: conditional, systematic mutation set PMID:23390603
- CDC40 (Cdc40p): conditional, homozygous diploid, elevated temperature (37°C), extreme increase in sensitivity to MMS when treated at the restrictive temperature, compared to the  PMID:3916722; null, systematic mutation set PMID:12482937; null, classical genetics, elevated temperature (37°C) PMID:17171376; 1 more
- MPH1: null, homozygous diploid, competitive growth, growth for 5 generations PMID:16121259; null, homozygous diploid, competitive growth PMID:16738548; null, classical genetics PMID:19995966; 5 more
- FLX1: null, systematic mutation set PMID:21978764
- HFI1: null, classical genetics PMID:20190278
- MVB12: null, homozygous diploid, competitive growth, weak sensitivity, one relative fitness ratio below 0.92 PMID:12149442
- MGA2 (Mga2p): null, heterozygous diploid, systematic mutation set PMID:14718172; null, homozygous diploid, competitive growth, growth for 5 generations PMID:16121259; null, systematic mutation set PMID:21179023; 1 more
- BRF1 (transcription factor TFIIIB subunit BRF1): reduction of function, systematic mutation set PMID:21978764
- LCB2 (serine C-palmitoyltransferase LCB2): conditional, systematic mutation set PMID:23390603
- URE2: null, homozygous diploid, competitive growth, weak sensitivity, one relative fitness ratio below 0.92 PMID:12149442; null, systematic mutation set PMID:21978764
- LCD1: reduction of function, systematic mutation set PMID:21978764; reduction of function, classical genetics PMID:31369547
- BUD9: null, homozygous diploid, competitive growth, weak sensitivity, one relative fitness ratio below 0.92 PMID:12149442
- ACT1: conditional, systematic mutation set PMID:23390603
- ESA1: conditional, systematic mutation set PMID:23390603
- VPS8: null, systematic mutation set PMID:21179023
- YEN1: null, homozygous diploid, competitive growth, weak sensitivity, one relative fitness ratio below 0.92 PMID:12149442
- DIA2: null, classical genetics PMID:16421250; null, systematic mutation set PMID:21978764
- HIR2: null, systematic mutation set PMID:21179023
- ZUO1: null, classical genetics PMID:32764578
- RAD54: null, systematic mutation set PMID:12482937; null, homozygous diploid, competitive growth, growth for 5 generations PMID:16121259; reduction of function, classical genetics PMID:19917248; 4 more
- VMA8: null, classical genetics PMID:17093137; null, systematic mutation set PMID:21978764
- ASK10: null, systematic mutation set PMID:21179023
- MGR2: null, homozygous diploid, competitive growth, high sensitivity, both relative fitness ratios below 0.88 PMID:12149442
- RIF1 (DNA-binding protein RIF1): null, systematic mutation set PMID:21179023
- DBF2: null, systematic mutation set PMID:21179023
- YLL020C: null, systematic mutation set PMID:21978764
- MSI1: null, homozygous diploid, competitive growth PMID:16738548
- PRP22: reduction of function, systematic mutation set PMID:21978764
- ERG3: null, systematic mutation set PMID:12482937; null, systematic mutation set PMID:15469827; null, systematic mutation set PMID:21179023; 1 more
- URH1: null, classical genetics PMID:27527516
- BEM4: null, systematic mutation set PMID:15469827
- ISC1: null, systematic mutation set PMID:12482937; null, homozygous diploid, competitive growth, moderate sensitivity, one relative fitness ratio below 0.88 PMID:12149442; null, classical genetics PMID:19158081; 2 more
- CDC8 (bifunctional thymidylate/uridylate kinase): reduction of function, systematic mutation set PMID:21978764
- RCO1: null, classical genetics PMID:20190278
- ERG6: null, systematic mutation set PMID:15469827
- PEX32: null, systematic mutation set PMID:21978764
- RRP43: reduction of function, systematic mutation set PMID:21978764
- MON2: null, systematic mutation set PMID:21179023
- HHT1: reduction of function, classical genetics PMID:25897129; reduction of function, classical genetics PMID:33526454
- CDC45: reduction of function, classical genetics, severe growth defect PMID:23382391
- YLR235C: null, systematic mutation set PMID:12482937; null, systematic mutation set PMID:21978764
- YDR341C: reduction of function, systematic mutation set PMID:21978764
- TAF14: null, systematic mutation set PMID:12482937; null, classical genetics PMID:15485911; null, classical genetics PMID:19005567; 2 more
- CDC9: reduction of function, classical genetics PMID:195865
- YET3: null, systematic mutation set PMID:15469827
- KAP122: null, homozygous diploid, competitive growth PMID:16738548
- RRM3: null, classical genetics PMID:27585847; overexpression, classical genetics PMID:27585847
- UIP5 (Uip5p): null, classical genetics PMID:20472512
- RAD2: null, classical genetics PMID:9506896
- CSM3: null, systematic mutation set PMID:21179023
- PPH22: null, systematic mutation set PMID:21179023
- YIM2: null, heterozygous diploid, systematic mutation set PMID:14718172
- MET32: null, systematic mutation set PMID:21978764
- RAD1: null, classical genetics PMID:6368317; null, systematic mutation set PMID:12482937
- DPB2: reduction of function, classical genetics PMID:28107343
- SEC66: null, systematic mutation set PMID:12482937; null, systematic mutation set PMID:21179023
- MET18 (Met18p): reduction of function, classical genetics PMID:195865; null, systematic mutation set PMID:12482937; null, heterozygous diploid PMID:28828388
- APA1: null, homozygous diploid, competitive growth, weak sensitivity, one relative fitness ratio below 0.92 PMID:12149442
- ENT3: null, homozygous diploid, competitive growth PMID:16738548
- MSL5: reduction of function, systematic mutation set PMID:21978764
- SRF1: null, homozygous diploid, competitive growth PMID:16738548
- THP2: null, systematic mutation set PMID:21179023
- HOS3: null, systematic mutation set PMID:21179023
- SWI3: null, classical genetics PMID:20190278; null, systematic mutation set PMID:21978764
- RER1: null, systematic mutation set PMID:21179023
- NHP6B: null, systematic mutation set PMID:21978764
- TOP1: null, systematic mutation set PMID:21978764
- STT3: reduction of function, systematic mutation set PMID:21978764
- UBA2: reduction of function, systematic mutation set PMID:21978764
- PEP7 (phosphatidylinositol-3-phosphate binding protein): null, systematic mutation set PMID:15469827
- SMT3: reduction of function, systematic mutation set PMID:21978764; reduction of function, classical genetics PMID:23547032
- HXT2: null, homozygous diploid, competitive growth, weak sensitivity, one relative fitness ratio below 0.92 PMID:12149442
- MCM3: conditional, systematic mutation set PMID:23390603
- BUR2: null, systematic mutation set PMID:12482937
- VID22: null, heterozygous diploid, systematic mutation set PMID:14718172; null, systematic mutation set PMID:21179023; null, classical genetics PMID:23222485
- RIC1: null, systematic mutation set PMID:15469827
- UBC11: null, heterozygous diploid, systematic mutation set PMID:14718172
- HCR1: null, systematic mutation set PMID:21179023
- RNT1: reduction of function, systematic mutation set PMID:21978764
- NIP100: null, heterozygous diploid, systematic mutation set PMID:14718172
- SPT7: null, classical genetics PMID:20190278
- ELG1: null, classical genetics, mild effect PMID:12912927; null, homozygous diploid, competitive growth PMID:16738548; null, classical genetics PMID:20472512; 2 more
- RPN12: null, heterozygous diploid, systematic mutation set PMID:14718172
- YKR073C: null, homozygous diploid, competitive growth PMID:16738548
- CSE4: reduction of function, systematic mutation set PMID:21978764
- RPC17: reduction of function, systematic mutation set PMID:21978764
- PMR1: null, systematic mutation set PMID:21179023
- CKB2: null, homozygous diploid, competitive growth, moderate sensitivity, one relative fitness ratio below 0.88 PMID:12149442
- YSA1: null, systematic mutation set PMID:21978764
- THI72: null, homozygous diploid, competitive growth, weak sensitivity, one relative fitness ratio below 0.92 PMID:12149442
- SWI6: null, classical genetics PMID:9012827; null, systematic mutation set PMID:12482937; null, systematic mutation set PMID:21978764
- TIM13: null, classical genetics PMID:12149442; null, homozygous diploid, competitive growth, high sensitivity, both relative fitness ratios below 0.88 PMID:12149442
- MRPS8: null, systematic mutation set PMID:21978764
- RIM8: null, systematic mutation set PMID:21978764
- KRR1: reduction of function, systematic mutation set PMID:21978764
- ERT1: null, heterozygous diploid, systematic mutation set PMID:14718172
- NDD1: null, heterozygous diploid PMID:18245329
- PDA1: null, systematic mutation set PMID:21179023
- SLD2: reduction of function, systematic mutation set PMID:21978764
- MMS2: null, systematic mutation set PMID:12482937; null, homozygous diploid, competitive growth PMID:16738548; null, homozygous diploid, competitive growth, high sensitivity, both relative fitness ratios below 0.88 PMID:12149442; 6 more
- SMC5: conditional, classical genetics, semi-permissive temperature (30°C) PMID:15793567; conditional, classical genetics PMID:16452135; conditional, classical genetics, permissive temperature (30°C), decreased growth in the presence of DNA-damaging agent MMS PMID:25135640
- NPT1: null, systematic mutation set PMID:21179023; null, systematic mutation set PMID:21978764; null, classical genetics, increased MMS sensitivity relative to wt; supplementation with nicotinamide riboside enhances MMS re PMID:41999890
- CIK1: null, systematic mutation set PMID:12482937; null, systematic mutation set PMID:15469827; null, systematic mutation set PMID:21179023
- RPL40B: null, systematic mutation set PMID:21978764
- SIT4: null, systematic mutation set PMID:12482937; null, systematic mutation set PMID:21978764
- COX18: null, homozygous diploid, competitive growth, high sensitivity, both relative fitness ratios below 0.88 PMID:12149442
- BRL1: reduction of function, systematic mutation set PMID:21978764
- DBP9: reduction of function, systematic mutation set PMID:21978764; reduction of function, systematic mutation set PMID:23390603
- CHD1: null, classical genetics PMID:20190278
- KEL1: null, systematic mutation set PMID:15469827
- NOP4: reduction of function, systematic mutation set PMID:21978764
- MCM2: reduction of function, systematic mutation set PMID:21978764
- TAF9: reduction of function, systematic mutation set PMID:21978764
- OST5: null, systematic mutation set PMID:21179023
- PHO5: null, systematic mutation set PMID:21978764
- ROM2: null, heterozygous diploid, systematic mutation set PMID:14718172
- ILV1: null, homozygous diploid, competitive growth, moderate sensitivity, one relative fitness ratio below 0.88 PMID:12149442; null, systematic mutation set PMID:21978764
- RPB11: reduction of function, systematic mutation set PMID:21978764
- MDJ2: null, homozygous diploid, competitive growth, weak sensitivity, one relative fitness ratio below 0.92 PMID:12149442
- DBP6: reduction of function, systematic mutation set PMID:21978764
- CDC11: reduction of function, systematic mutation set PMID:21978764
- SPT6: reduction of function, classical genetics, hypersensitive; no detectable growth PMID:36924499; reduction of function, classical genetics, hypersensitive; partial growth PMID:36924499
- ROK1: reduction of function, systematic mutation set PMID:21978764
- MEC3: null, systematic mutation set PMID:12482937; null, homozygous diploid, competitive growth, moderate sensitivity, one relative fitness ratio below 0.88 PMID:12149442
- TIF34: reduction of function, systematic mutation set PMID:21978764
- YDL152W: reduction of function, systematic mutation set PMID:21978764
- ADA2: null, classical genetics PMID:15340070
- INP2: null, homozygous diploid, competitive growth, weak sensitivity, one relative fitness ratio below 0.92 PMID:12149442
- YKU70: null, classical genetics PMID:22355353
- RPC37: reduction of function, systematic mutation set PMID:21978764
- YBR124W: reduction of function, systematic mutation set PMID:21978764
- HOM3 (aspartate kinase): null, homozygous diploid, competitive growth, high sensitivity, both relative fitness ratios below 0.88 PMID:12149442; null, systematic mutation set PMID:21978764
- TCM62: null, systematic mutation set PMID:21978764
- PRP40: reduction of function, systematic mutation set PMID:23390603
- RTT103: null, systematic mutation set PMID:21179023; null, systematic mutation set PMID:21978764; null, classical genetics PMID:22355353
- RAD10: null, systematic mutation set PMID:21179023
- AZR1 (azole transporter): null, systematic mutation set PMID:21978764
- MIM1: reduction of function, systematic mutation set PMID:21978764
- PCM1: reduction of function, systematic mutation set PMID:21978764; reduction of function, systematic mutation set PMID:23390603
- RPB9: null, systematic mutation set PMID:12482937
- AGP1: null, systematic mutation set PMID:21179023
- RAD5: null, systematic mutation set PMID:12482937; null, homozygous diploid, competitive growth, growth for 5 generations PMID:16121259; null, homozygous diploid, competitive growth PMID:16738548; 7 more
- STB4: null, homozygous diploid, competitive growth, weak sensitivity, one relative fitness ratio below 0.92 PMID:12149442
- ERG28: null, systematic mutation set PMID:15469827
- BLM10: null, homozygous diploid PMID:22908043
- RAD50: null, systematic mutation set PMID:12482937; null, homozygous diploid, competitive growth, growth for 5 generations PMID:16121259; null, classical genetics PMID:17965250; 6 more
- TAF13: reduction of function, systematic mutation set PMID:21978764
- RPS14B: null, systematic mutation set PMID:21978764
- SYF2: null, homozygous diploid, competitive growth, weak sensitivity, one relative fitness ratio below 0.92 PMID:12149442
- PUS4: overexpression, classical genetics, increased sensitivity to genotoxic stress induced by treatment with methyl methanesulfonate in a str PMID:42263676
- VMA3 (H(+)-transporting V0 sector ATPase subunit c): null, systematic mutation set PMID:21978764
- SDS23: null, heterozygous diploid, systematic mutation set PMID:14718172
- YRB1: reduction of function, systematic mutation set PMID:21978764
- FHL1: reduction of function, systematic mutation set PMID:21978764
- VPS71 (Vps71p): null, homozygous diploid, competitive growth PMID:16738548
- EAF7: null, systematic mutation set PMID:21978764; null, classical genetics PMID:34694912
- SMC6: conditional, classical genetics, semi-permissive temperature (30°C) PMID:15010319; conditional, classical genetics, semi-permissive temperature (30°C) PMID:15793567
- PRP39: reduction of function, systematic mutation set PMID:21978764
- FMS1: null, homozygous diploid, competitive growth, weak sensitivity, one relative fitness ratio below 0.92 PMID:12149442
- THS1: reduction of function, systematic mutation set PMID:21978764
- NUP84: null, systematic mutation set PMID:12482937; null, classical genetics PMID:15725626; null, systematic mutation set PMID:21978764
- PSY2: null, homozygous diploid, competitive growth, moderate sensitivity, one relative fitness ratio below 0.88 PMID:12149442; null, systematic mutation set PMID:21179023; null, systematic mutation set PMID:21978764
- RPB4: null, systematic mutation set PMID:15469827; null, systematic mutation set PMID:21978764
- COQ4: null, homozygous diploid, competitive growth, high sensitivity, both relative fitness ratios below 0.88 PMID:12149442
- GTO3: null, homozygous diploid, competitive growth, weak sensitivity, one relative fitness ratio below 0.92 PMID:12149442
- YPR123C: null, homozygous diploid, competitive growth, moderate sensitivity, one relative fitness ratio below 0.88 PMID:12149442; null, systematic mutation set PMID:21978764
- RPN4: null, systematic mutation set PMID:21179023
- RMI1 (Rmi1p): null, systematic mutation set PMID:12482937; null, systematic mutation set PMID:21179023; conditional, classical genetics, elevated temperature (35°C) PMID:21343337
- OPI9: null, heterozygous diploid, systematic mutation set PMID:14718172
- MOB2: conditional, systematic mutation set PMID:23390603
- YGR228W: null, homozygous diploid, competitive growth, high sensitivity, both relative fitness ratios below 0.88 PMID:12149442
- PAF1: null, classical genetics PMID:25534857
- NRT1: null, heterozygous diploid, systematic mutation set PMID:14718172
- DDI2: null, classical genetics PMID:25847245
- TOF2: null, systematic mutation set PMID:21978764
- CDC37: reduction of function, systematic mutation set PMID:21978764; reduction of function, classical genetics PMID:40902971
- NOC4: reduction of function, systematic mutation set PMID:21978764
- RTT107: null, systematic mutation set PMID:12482937; null, homozygous diploid PMID:12149442; null, homozygous diploid, competitive growth, high sensitivity, both relative fitness ratios below 0.88 PMID:12149442; 5 more
- CNM67: null, classical genetics PMID:23586741
- SIW14: null, systematic mutation set PMID:21179023; null, systematic mutation set PMID:21978764
- LEO1: null, systematic mutation set PMID:21179023; null, systematic mutation set PMID:21978764
- NOP8: conditional, systematic mutation set PMID:23390603
- IOC3: null, systematic mutation set PMID:21179023; unspecified, classical genetics, elevated temperature (37°C), slow growth relative to wt in the presence of MMS at 37 °C PMID:38177688
- YPK2: null, systematic mutation set PMID:21978764
- YGL081W: null, systematic mutation set PMID:21179023; null, systematic mutation set PMID:21978764
- TRF5 (non-canonical poly(A) polymerase TRF5): null, classical genetics PMID:12665575
- BUD6: null, systematic mutation set PMID:21179023
- YPR126C: null, homozygous diploid, competitive growth PMID:16738548; null, homozygous diploid, competitive growth, weak sensitivity, one relative fitness ratio below 0.92 PMID:12149442
- NIP1: reduction of function, systematic mutation set PMID:21978764
- IKI3: null, homozygous diploid, competitive growth, high sensitivity, both relative fitness ratios below 0.88 PMID:12149442
- VMA13: null, systematic mutation set PMID:21978764
- TEL2: reduction of function, systematic mutation set PMID:21978764
- GSH2: null, systematic mutation set PMID:21978764
- RIM101: null, homozygous diploid, competitive growth, weak sensitivity, one relative fitness ratio below 0.92 PMID:12149442
- IRC21: null, homozygous diploid, competitive growth PMID:16738548; null, systematic mutation set PMID:21978764
- CHS3: null, heterozygous diploid PMID:18245329
- POL32: null, systematic mutation set PMID:12482937; null, systematic mutation set PMID:21179023; null, systematic mutation set PMID:21978764
- SSA2: null, systematic mutation set PMID:21179023
- SSK1: null, systematic mutation set PMID:21179023; null, systematic mutation set PMID:21978764
- MDM30: null, homozygous diploid, competitive growth, high sensitivity, both relative fitness ratios below 0.88 PMID:12149442
- TIM22 (translocation channel protein TIM22): reduction of function, systematic mutation set PMID:21978764
- KOG1 (ubiquitin-binding TORC1 subunit KOG1): conditional, systematic mutation set PMID:23390603
- YBL100C: null, systematic mutation set PMID:21978764
- TIP41: null, homozygous diploid, competitive growth PMID:16738548
- CQD1: null, systematic mutation set PMID:21978764
- VPS70: null, systematic mutation set PMID:21978764
- ULS1: null, systematic mutation set PMID:21179023
- SHU1: null, classical genetics PMID:15654096; null, homozygous diploid, competitive growth PMID:16738548; null, homozygous diploid, competitive growth, moderate sensitivity, one relative fitness ratio below 0.88 PMID:12149442; 1 more
- CYM1: null, heterozygous diploid, systematic mutation set PMID:14718172
- UBX2: null, heterozygous diploid, systematic mutation set PMID:14718172; null, systematic mutation set PMID:21179023
- NSE1: conditional, classical genetics, permissive temperature (30°C) PMID:17923688; reduction of function, systematic mutation set PMID:23390603; reduction of function, classical genetics PMID:29119272
- YMD8: null, systematic mutation set PMID:21179023
- USE1: conditional, systematic mutation set PMID:23390603
- TRX2 (thioredoxin TRX2): null, heterozygous diploid, systematic mutation set PMID:14718172
- APQ12: null, systematic mutation set PMID:21179023
- VMA7: null, systematic mutation set PMID:15469827
- PET111: null, homozygous diploid, competitive growth, weak sensitivity, one relative fitness ratio below 0.92 PMID:12149442
- NGR1: null, heterozygous diploid PMID:18245329
- RPL34B: null, classical genetics PMID:23167605
- GCR1: reduction of function, systematic mutation set PMID:21978764
- CDC34: null, classical genetics PMID:18704118; reduction of function, systematic mutation set PMID:21978764
- RAD53: reduction of function, classical genetics PMID:7926756; null, classical genetics PMID:32130911
- AFG3: null, classical genetics PMID:23167605
- VMA21: null, systematic mutation set PMID:12482937
- ATP12 (ATP synthase complex assembly protein ATP12): null, systematic mutation set PMID:21978764
- NPA3: reduction of function, systematic mutation set PMID:21978764; conditional, classical genetics, permissive temperature (30°C), increased susceptibility to genotoxic agent MMS PMID:39642114
- KSP1: null, classical genetics PMID:28347693
- MNN1: null, heterozygous diploid, systematic mutation set PMID:14718172
- UPF3 (Upf3p): null, systematic mutation set PMID:21179023
- STF1: null, homozygous diploid, competitive growth, weak sensitivity, one relative fitness ratio below 0.92 PMID:12149442
- TRM2: null, classical genetics, moderate sensitivity PMID:17205207
- MUD1: null, homozygous diploid, competitive growth PMID:16738548; null, systematic mutation set PMID:21179023
- YFH1: null, homozygous diploid PMID:12019217
- YMR031W-A: null, systematic mutation set PMID:12482937; null, systematic mutation set PMID:21978764
- TSC13: reduction of function, systematic mutation set PMID:21978764
- PKH1: null, systematic mutation set PMID:21179023
- SAS4: null, systematic mutation set PMID:21179023
- BEM1: null, systematic mutation set PMID:21978764
- ELP6: null, systematic mutation set PMID:21978764
- RAD14: null, homozygous diploid, competitive growth PMID:16738548; null, homozygous diploid, competitive growth, moderate sensitivity, one relative fitness ratio below 0.88 PMID:12149442; null, systematic mutation set PMID:21179023
- YHL005C (uncharacterized protein): null, homozygous diploid, competitive growth, weak sensitivity, one relative fitness ratio below 0.92 PMID:12149442
- TOM6: null, homozygous diploid, competitive growth, weak sensitivity, one relative fitness ratio below 0.92 PMID:12149442
- GRR1: null, systematic mutation set PMID:12482937; null, systematic mutation set PMID:15469827
- HTA2: reduction of function, classical genetics PMID:25897129
- RAD59: null, systematic mutation set PMID:12482937; null, homozygous diploid, competitive growth, growth for 5 generations PMID:16121259; null, classical genetics PMID:17765020; 1 more
- YLR458W: reduction of function, systematic mutation set PMID:21978764
- ARC18: null, systematic mutation set PMID:21179023
- CUE1: null, systematic mutation set PMID:21179023
- RTC2: null, homozygous diploid, competitive growth PMID:16738548
- IRC4: null, homozygous diploid, competitive growth, weak sensitivity, one relative fitness ratio below 0.92 PMID:12149442
- POL30: reduction of function, classical genetics PMID:23624835; reduction of function, classical genetics, (SD)-complete PMID:32371600; unspecified, classical genetics PMID:33526454; 1 more
- RTT101: null, systematic mutation set PMID:12482937; null, homozygous diploid, competitive growth, growth for 5 generations PMID:16121259; null, classical genetics PMID:18069899; 4 more
- PER1 (Per1p): null, systematic mutation set PMID:21179023
- PAN1: reduction of function, systematic mutation set PMID:21978764
- UGO1: null, classical genetics PMID:11274415; null, systematic mutation set PMID:21978764
- ALY1 (Aly1p): null, homozygous diploid, competitive growth, moderate sensitivity, one relative fitness ratio below 0.88 PMID:12149442
- YOR331C: null, systematic mutation set PMID:21978764
- YFR056C: null, homozygous diploid, competitive growth, weak sensitivity, one relative fitness ratio below 0.92 PMID:12149442
- SWI4: null, classical genetics PMID:9012827
- RPC19: reduction of function, systematic mutation set PMID:21978764
- RPN3 (proteasome regulatory particle lid subunit RPN3): reduction of function, systematic mutation set PMID:21978764
- CDC7: conditional, systematic mutation set PMID:23390603

Phenotype: resistance to chemicals: decreased (methyl methanesulfonate)
Parent terms: is a resistance to chemicals: decreased
